abnormal mRNA export from nucleus
Schizosaccharomyces pombe, PomBase single-locus phenotype annotations

A transport phenotype observed in the vegetative growth phase of the life cycle in which the export of mRNA from the nucleus is abnormal.

Identifier: FYPO:0000204
Synonyms: abnormal mRNA export from nucleus during vegetative growth
Parent terms: is a abnormal RNA localization during vegetative growth; is a abnormal nuclear export; is a RNA transport phenotype; is a abnormal gene expression
Child terms with annotated genes: abnormal poly(A)+ mRNA export from nucleus (11)

Genes whose perturbation gives this phenotype (1):
- nup132 (nucleoporin, WD repeat Nup132): nup132delta (deletion, microscopy) PMID:33159083

Further genes annotated to more specific terms (11):
atf1, dim1, dsk1, hsp16, lkh1, mog1, npp106, prp1, rae1, red5, sty1
